Organism: Homo sapiens
Source: Probes & Drugs

Targets (72):
- MAP2K5 (mitogen-activated protein kinase kinase 5): biochemical pActivity 7.47
- TTK (TTK protein kinase): biochemical pActivity 5.07
- BTK (Bruton tyrosine kinase): biochemical pActivity 5.66
- RIPK2 (receptor interacting serine/threonine kinase 2): biochemical pActivity 5.75
- HIPK2 (homeodomain interacting protein kinase 2): biochemical pActivity 5.43
- RPS6KB1 (ribosomal protein S6 kinase B1): biochemical pActivity 5.55
- CHEK2 (checkpoint kinase 2): biochemical pActivity 5.78
- PAK1 (p21 (RAC1) activated kinase 1): biochemical pActivity 5.0
- MAP3K20 (mitogen-activated protein kinase kinase kinase 20): biochemical pActivity 5.77
- CIT (citron rho-interacting serine/threonine kinase): biochemical pActivity 5.24
- CDK11B (cyclin dependent kinase 11B): biochemical pActivity 5.92
- STK36 (serine/threonine kinase 36): biochemical pActivity 5.34
- MKNK2 (MAPK interacting serine/threonine kinase 2): biochemical pActivity 5.92
- IRAK3 (interleukin 1 receptor associated kinase 3): biochemical pActivity 5.1
- LCK (LCK proto-oncogene, Src family tyrosine kinase): biochemical pActivity 6.42
- CDK7 (cyclin dependent kinase 7): biochemical pActivity 5.21
- CDK11A (cyclin dependent kinase 11A): biochemical pActivity 6.0
- ERBB4 (erb-b2 receptor tyrosine kinase 4): biochemical pActivity 6.52
- TIE1 (tyrosine kinase with immunoglobulin like and EGF like domains 1): biochemical pActivity 6.46
- AURKA (aurora kinase A): biochemical pActivity 6.32
- LTK (leukocyte receptor tyrosine kinase): biochemical pActivity 5.5
- BLK (BLK proto-oncogene, Src family tyrosine kinase): biochemical pActivity 5.82
- ABL1 (ABL proto-oncogene 1, non-receptor tyrosine kinase): biochemical pActivity 5.6
- CSNK2A2 (casein kinase 2 alpha 2): biochemical pActivity 5.65
- PDGFRA (platelet derived growth factor receptor alpha): biochemical pActivity 7.42
- SRMS (src-related kinase lacking C-terminal regulatory tyrosine and N-terminal myristylation sites): biochemical pActivity 5.1
- PDGFRB (platelet derived growth factor receptor beta): biochemical pActivity 7.39
- TNIK (TRAF2 and NCK interacting kinase): biochemical pActivity 5.07
- MAP2K1 (mitogen-activated protein kinase kinase 1): biochemical pActivity 5.72
- RET (ret proto-oncogene): biochemical pActivity 6.88
- MAP2K2 (mitogen-activated protein kinase kinase 2): biochemical pActivity 5.31
- PTK6 (protein tyrosine kinase 6): biochemical pActivity 6.26
- CDKL2 (cyclin dependent kinase like 2): biochemical pActivity 5.92
- MET (MET proto-oncogene, receptor tyrosine kinase): biochemical pActivity 5.24
- DDR1 (discoidin domain receptor tyrosine kinase 1): biochemical pActivity 5.75
- YES1 (YES proto-oncogene 1, Src family tyrosine kinase): biochemical pActivity 5.42
- CSK (C-terminal Src kinase): biochemical pActivity 5.42
- FLT4 (fms related receptor tyrosine kinase 4): biochemical pActivity 5.72
- MAP3K19 (mitogen-activated protein kinase kinase kinase 19): biochemical pActivity 5.62
- HIPK3 (homeodomain interacting protein kinase 3): biochemical pActivity 5.6
- MST1R (macrophage stimulating 1 receptor): biochemical pActivity 5.65
- KIT (KIT proto-oncogene, receptor tyrosine kinase): biochemical pActivity 7.47
- HIPK4 (homeodomain interacting protein kinase 4): biochemical pActivity 7.01
- LYN (LYN proto-oncogene, Src family tyrosine kinase): biochemical pActivity 5.8
- FLT3 (fms related receptor tyrosine kinase 3): biochemical pActivity 6.89
- CSF1R (colony stimulating factor 1 receptor): biochemical pActivity 5.85
- AURKB (aurora kinase B): inhibitor; biochemical pActivity 8.67; cellular pActivity 7.99
- FLT1 (fms related receptor tyrosine kinase 1): biochemical pActivity 6.96
- KDR (kinase insert domain receptor): biochemical pActivity 6.3
- MAP3K7 (mitogen-activated protein kinase kinase kinase 7): biochemical pActivity 6.19
- MUSK (muscle associated receptor tyrosine kinase): biochemical pActivity 5.82
- MAP4K4 (mitogen-activated protein kinase kinase kinase kinase 4): biochemical pActivity 5.5
- DSTYK (dual serine/threonine and tyrosine protein kinase): biochemical pActivity 5.52
- AAK1 (AP2 associated kinase 1): biochemical pActivity 5.52
- CSNK1D (casein kinase 1 delta): biochemical pActivity 5.3
- AXL (AXL receptor tyrosine kinase): biochemical pActivity 6.41
- EPHB6 (EPH receptor B6): biochemical pActivity 7.3
- AURKC (aurora kinase C): biochemical pActivity 8.06
- ZAP70 (zeta chain of T cell receptor associated protein kinase 70): biochemical pActivity 5.09
- ERBB2 (erb-b2 receptor tyrosine kinase 2): biochemical pActivity 5.37
- STK10 (serine/threonine kinase 10): biochemical pActivity 5.55
- HCK (HCK proto-oncogene, Src family tyrosine kinase): biochemical pActivity 5.41
- MAP4K5 (mitogen-activated protein kinase kinase kinase kinase 5): biochemical pActivity 6.8
- DDR2 (discoidin domain receptor tyrosine kinase 2): biochemical pActivity 5.18
- TEK (TEK receptor tyrosine kinase): biochemical pActivity 5.72
- CDK13 (cyclin dependent kinase 13): biochemical pActivity 5.96
- PLK4 (polo like kinase 4): biochemical pActivity 5.33
- EIF2AK1 (eukaryotic translation initiation factor 2 alpha kinase 1): biochemical pActivity 5.59
- EGFR (epidermal growth factor receptor): biochemical pActivity 6.01
- ANKK1 (ankyrin repeat and kinase domain containing 1): biochemical pActivity 5.82
- MAP4K2 (mitogen-activated protein kinase kinase kinase kinase 2): biochemical pActivity 5.6
- CDK16 (cyclin dependent kinase 16): biochemical pActivity 5.2

Compound: barasertib-hQPA
